# Epithelial Cell Thyroid Human

Organism: Homo sapiens
Source: Enrichr library CellMarker 2024
Set type: marker genes of a cell type
Resource: http://bio-bigdata.hrbmu.edu.cn/CellMarker/

Genes (12):
CLU DIO2 EPCAM FN1 ID4 IYD KRT18 MGST1 S100A13 TFF3 TG THPO
